Organism: Canis lupus familiaris
Source: Gene Ontology annotations
Aspect: biological process
Evidence codes: IEA electronic annotation

Genes annotated directly (2):
- FSTL3 (follistatin like 3): involved in, IEA
- INTS9 (integrator complex subunit 9): involved in, IEA

Further genes annotated to more specific terms (72):
- ACVR1 (activin A receptor type 1)
- ADAMTSL2 (ADAMTS like 2)
- ASPN (asporin)
- BAMBI (BMP and activin membrane bound inhibitor)
- BCL9L (BCL9 like)
- CD109 (CD109 molecule)
- CER1 (cerberus 1, DAN family BMP antagonist)
- CHRD (chordin)
- CHRDL1 (chordin like 1)
- CHRDL2 (chordin like 2)
- CIDEA (cell death inducing DFFA like effector a)
- CILP (cartilage intermediate layer protein)
- CRKL (CRK like proto-oncogene, adaptor protein)
- DACT2 (dishevelled binding antagonist of beta catenin 2)
- DAND5 (DAN domain BMP antagonist family member 5)
- DKK1 (dickkopf WNT signaling pathway inhibitor 1)
- DLX1 (distal-less homeobox 1)
- EMILIN1 (elastin microfibril interfacer 1)
- ERFE (erythroferrone)
- FAM89B (family with sequence similarity 89 member B)
- FBN1 (fibrillin 1)
- FBN2 (fibrillin 2)
- FST (follistatin)
- GDF15 (growth differentiation factor 15)
- GDF3 (growth differentiation factor 3)
- GPR155 (G protein-coupled receptor 155)
- GREM1 (gremlin 1, DAN family BMP antagonist)
- HIPK2 (homeodomain interacting protein kinase 2)
- HTRA3 (HtrA serine peptidase 3)
- IL17RD (interleukin 17 receptor D)
- INHA (inhibin subunit alpha)
- INHBA (inhibin subunit beta A)
- LDLRAD4 (low density lipoprotein receptor class A domain containing 4)
- LEMD2 (LEM domain nuclear envelope protein 2)
- LEMD3 (LEM domain containing 3)
- LOC102152602 (uncharacterized LOC102152602)
- LOC612523 (EP300-interacting inhibitor of differentiation 2)
- NBL1 (NBL1, DAN family BMP antagonist)
- NOG (noggin)
- NOTCH1 (notch receptor 1)
- PDPK1 (3-phosphoinositide dependent protein kinase 1)
- PIN1 (peptidylprolyl cis/trans isomerase, NIMA-interacting 1)
- PMEPA1 (prostate transmembrane protein, androgen induced 1)
- PRDM16 (PR/SET domain 16)
- SKI (SKI proto-oncogene)
- SKIL (SKI like proto-oncogene)
- SKOR1 (SKI family transcriptional corepressor 1)
- SKOR2 (SKI family transcriptional corepressor 2)
- SMAD6 (SMAD family member 6)
- SMAD7 (SMAD family member 7)
- SMURF1 (SMAD specific E3 ubiquitin protein ligase 1)
- SMURF2 (SMAD specific E3 ubiquitin protein ligase 2)
- SORL1 (sortilin related receptor 1)
- SOST (sclerostin)
- SPART (spartin)
- SPRED1 (sprouty related EVH1 domain containing 1)
- SPRED2 (sprouty related EVH1 domain containing 2)
- STRAP
- STUB1 (STIP1 homology and U-box containing protein 1)
- TGFBR3 (transforming growth factor beta receptor 3)
- TMEM53 (transmembrane protein 53)
- TNFAIP6 (TNF alpha induced protein 6)
- TRIM33 (tripartite motif containing 33)
- UCMA (upper zone of growth plate and cartilage matrix associated)
- USP15 (ubiquitin specific peptidase 15)
- VASN (vasorin)
- VWC2 (von Willebrand factor C domain containing 2)
- VWC2L (von Willebrand factor C domain containing 2 like)
- WFIKKN1 (WAP, follistatin/kazal, immunoglobulin, kunitz and netrin domain containing 1)
- WFIKKN2 (WAP, follistatin/kazal, immunoglobulin, kunitz and netrin domain containing 2)
- WNT1 (Wnt family member 1)
- ZBTB7A (zinc finger and BTB domain containing 7A)

GO term: negative regulation of transmembrane receptor protein serine/threonine kinase signaling pathway
Any process that decreases the rate, frequency, or extent of the series of molecular signals generated as a consequence of a transmembrane receptor serine/threonine kinase binding to its physiological ligand.
Identifier: GO:0090101
Synonyms: negative regulation of transmembrane receptor protein serine/threonine kinase signalling pathway
Parent terms: is a negative regulation of signal transduction; is a regulation of transmembrane receptor protein serine/threonine kinase signaling pathway
Regulates: negatively regulates cell surface receptor protein serine/threonine kinase signaling pathway
Child terms with annotated genes: negative regulation of transforming growth factor beta receptor signaling pathway (36); negative regulation of BMP signaling pathway (37); negative regulation of activin receptor signaling pathway (13); negative regulation of SMAD protein signal transduction (15)
